microRNA set: NF1
Species: Homo sapiens
Database: miEAA, TransmiR Transcription factors precursor

microRNAs (1):
hsa-mir-217
